microRNA set: chemokine (C-C motif) ligand 21 signaling pathway
Species: Homo sapiens
Database: miEAA, miRPathDB GO Biological process mature

microRNAs (3):
hsa-miR-378a-3p, hsa-miR-199a-5p, hsa-miR-21-5p
